photoreceptor cell maintenance (GO:0045494)
Drosophila melanogaster, FlyEnrichr library GO Biological Process GeneRIF Predicted zscore

Set type: genes predicted for the term from their co-expression with genes already linked to it

Genes (11):
- cnk (connector enhancer of ksr)
- dos (daughter of sevenless)
- emb (embargoed)
- Ge-1 (Ge-1)
- Nup214 (Nucleoporin 214kD)
- Patj (patj)
- pds5 (precocious dissociation of sisters 5)
- Rab35 (Rab35)
- SMC1 (Structural maintenance of chromosomes 1)
- snama (something that sticks like glue)
- trr (trithorax-related)
